ARL8B (Homo sapiens): relations recorded in MSigDB transcription factor motif sets

ARL8B has its expression controlled by ETS2; MYB; MYOD1; TCF3.